Organism: Homo sapiens
Source: Harmonizome dataset GO Biological Process Annotations 2015
Set type: biological process

Genes (91):
- A4GNT (alpha-1,4-N-acetylglucosaminyltransferase)
- ADAMTS13 (ADAM metallopeptidase with thrombospondin type 1 motif 13)
- ADAMTS5 (ADAM metallopeptidase with thrombospondin type 1 motif 5)
- ADAMTS7 (ADAM metallopeptidase with thrombospondin type 1 motif 7)
- ADAMTSL1 (ADAMTS like 1)
- ADAMTSL4 (ADAMTS like 4)
- B3GALNT2 (beta-1,3-N-acetylgalactosaminyltransferase 2)
- B3GLCT (beta 3-glucosyltransferase)
- B3GNT1
- B3GNT2 (UDP-GlcNAc:betaGal beta-1,3-N-acetylglucosaminyltransferase 2)
- B3GNT3 (UDP-GlcNAc:betaGal beta-1,3-N-acetylglucosaminyltransferase 3)
- B3GNT4 (UDP-GlcNAc:betaGal beta-1,3-N-acetylglucosaminyltransferase 4)
- B3GNT5 (UDP-GlcNAc:betaGal beta-1,3-N-acetylglucosaminyltransferase 5)
- B3GNT6 (UDP-GlcNAc:betaGal beta-1,3-N-acetylglucosaminyltransferase 6)
- B3GNT7 (UDP-GlcNAc:betaGal beta-1,3-N-acetylglucosaminyltransferase 7)
- B3GNT8 (UDP-GlcNAc:betaGal beta-1,3-N-acetylglucosaminyltransferase 8)
- B4GALT5 (beta-1,4-galactosyltransferase 5)
- C1GALT1 (core 1 synthase, glycoprotein-N-acetylgalactosamine 3-beta-galactosyltransferase 1)
- C1GALT1C1 (C1GALT1 specific chaperone 1)
- CFP (complement factor properdin)
- CRPPA (CDP-L-ribitol pyrophosphorylase A)
- DPM1 (dolichyl-phosphate mannosyltransferase subunit 1, catalytic)
- DPM2 (dolichyl-phosphate mannosyltransferase subunit 2, regulatory)
- DPM3 (dolichyl-phosphate mannosyltransferase subunit 3, regulatory)
- EOGT (EGF domain specific O-linked N-acetylglucosamine transferase)
- FKRP (fukutin related protein)
- FKTN (fukutin)
- GALNT1 (polypeptide N-acetylgalactosaminyltransferase 1)
- GALNT10 (polypeptide N-acetylgalactosaminyltransferase 10)
- GALNT11 (polypeptide N-acetylgalactosaminyltransferase 11)
- GALNT12 (polypeptide N-acetylgalactosaminyltransferase 12)
- GALNT13 (polypeptide N-acetylgalactosaminyltransferase 13)
- GALNT14 (polypeptide N-acetylgalactosaminyltransferase 14)
- GALNT15 (polypeptide N-acetylgalactosaminyltransferase 15)
- GALNT2 (polypeptide N-acetylgalactosaminyltransferase 2)
- GALNT3 (polypeptide N-acetylgalactosaminyltransferase 3)
- GALNT5 (polypeptide N-acetylgalactosaminyltransferase 5)
- GALNT6 (polypeptide N-acetylgalactosaminyltransferase 6)
- GALNT7 (polypeptide N-acetylgalactosaminyltransferase 7)
- GALNT8 (polypeptide N-acetylgalactosaminyltransferase 8)
- GALNT9 (polypeptide N-acetylgalactosaminyltransferase 9)
- GCNT1 (glucosaminyl (N-acetyl) transferase 1)
- GCNT3 (glucosaminyl (N-acetyl) transferase 3, mucin type)
- GCNT4 (glucosaminyl (N-acetyl) transferase 4)
- GXYLT1 (glucoside xylosyltransferase 1)
- GXYLT2 (glucoside xylosyltransferase 2)
- KCNE1 (potassium voltage-gated channel subfamily E regulatory subunit 1)
- LARGE1 (LARGE xylosyl- and glucuronyltransferase 1)
- LARGE2 (LARGE xylosyl- and glucuronyltransferase 2)
- MUC1 (mucin 1, cell surface associated)
- MUC13 (mucin 13, cell surface associated)
- MUC15 (mucin 15, cell surface associated)
- MUC16 (mucin 16, cell surface associated)
- MUC17 (mucin 17, cell surface associated)
- MUC2 (mucin 2, oligomeric mucus/gel-forming)
- MUC20 (mucin 20, cell surface associated)
- MUC21 (mucin 21, cell surface associated)
- MUC4 (mucin 4, cell surface associated)
- MUC5B (mucin 5B, oligomeric mucus/gel-forming)
- MUC6 (mucin 6, oligomeric mucus/gel-forming (gene/pseudogene))
- MUC7 (mucin 7, secreted)
- MUCL1 (mucin like 1)
- OGT (O-linked N-acetylglucosamine (GlcNAc) transferase)
- PGM3 (phosphoglucomutase 3)
- POFUT1 (protein O-fucosyltransferase 1)
- POFUT2 (protein O-fucosyltransferase 2)
- POGLUT1 (protein O-glucosyltransferase 1)
- POMGNT1 (protein O-linked mannose N-acetylglucosaminyltransferase 1 (beta 1,2-))
- POMGNT2 (protein O-linked mannose N-acetylglucosaminyltransferase 2 (beta 1,4-))
- POMK (protein O-mannose kinase)
- POMT1 (protein O-mannosyltransferase 1)
- POMT2 (protein O-mannosyltransferase 2)
- RXYLT1 (ribitol xylosyltransferase 1)
- SDF2 (stromal cell derived factor 2)
- SLC35H1 (solute carrier family 35 member H1)
- SPON1 (spondin 1)
- ST3GAL1 (ST3 beta-galactoside alpha-2,3-sialyltransferase 1)
- ST3GAL2 (ST3 beta-galactoside alpha-2,3-sialyltransferase 2)
- ST3GAL3 (ST3 beta-galactoside alpha-2,3-sialyltransferase 3)
- ST3GAL4 (ST3 beta-galactoside alpha-2,3-sialyltransferase 4)
- ST6GAL1 (ST6 beta-galactoside alpha-2,6-sialyltransferase 1)
- ST6GALNAC2 (ST6 N-acetylgalactosaminide alpha-2,6-sialyltransferase 2)
- ST6GALNAC4 (ST6 N-acetylgalactosaminide alpha-2,6-sialyltransferase 4)
- ST8SIA6 (ST8 alpha-N-acetyl-neuraminide alpha-2,8-sialyltransferase 6)
- TET1 (tet methylcytosine dioxygenase 1)
- TET2 (tet methylcytosine dioxygenase 2)
- TET3 (tet methylcytosine dioxygenase 3)
- THBS1 (thrombospondin 1)
- TRAK1 (trafficking kinesin protein 1)
- TRAK2 (trafficking kinesin protein 2)
- VEGFB (vascular endothelial growth factor B)

Gene set: protein o-linked glycosylation
A protein glycosylation process in which a carbohydrate or carbohydrate derivative unit is added to a protein via the hydroxyl group of peptidyl-serine, peptidyl-threonine, peptidyl-hydroxylysine, or peptidyl-hydroxyproline, or via the phenol group of peptidyl-tyrosine, forming an O-glycan. (Gene Ontology, GO_0006493)
Link: http://amigo.geneontology.org/amigo/term/GO:0006493
